Disease: congenital disorder of glycosylation Il
Species: Xenopus laevis
Database: Alliance of Genome Resources disease annotations
Description: A congenital disorder of glycosylation I that is characterized by progressive microcephaly, hypotonia, developmental delay, drug-resistant infantile epilepsy, and hepatomegaly and has material basis in homozygous mutation in the ALG9 gene on chromosome 11q23.
Identifier: DOID:0080564
Synonyms: ALG9 CONGENITAL DISORDER OF GLYCOSYLATION; CDG1L; CDG Il; CDGIl; congenital disorder of glycosylation 1l; congenital disorder of glycosylation, type 1L
Parent terms: is a congenital disorder of glycosylation type I; is a autosomal recessive disease
Evidence codes: IEA electronic annotation

Associated genes (1):
- alg9.L (ALG9, alpha-1,2-mannosyltransferase L homeolog): implicated via orthology, IEA based on ALG9 (Hsa)
